Atellite glial cell, Dorsal root ganglia
Mus musculus, CellMarker 2.0

Papers: Cisplatin-induced peripheral neuropathy is associated with neuronal senescence-like response. Neuro-oncology 2020 (PMID 32597980)
Tissue: Dorsal root ganglia
Condition: normal

Marker genes (2):
- Cdh19 (cadherin 19, type 2): experiment (PMID 32597980)
- Fabp7 (fatty acid binding protein 7, brain): experiment (PMID 32597980)
